Organism: Homo sapiens
Source: GTRD 20.06 (part 1 of 8)
Method: at least one ChIP-seq meta-cluster of the factor in the promoter, -1000 to +100 bp from the transcription start site

Bound genes (21047):
PSMC5, ENSG00000249673, PGK1, BTBD10, AC091180.3, SNORD88B, C19orf81, YY1AP1, HK1, PLPPR1, WWP2, FKBP1B, ENSG00000258704, CEMP1, NUS1, BCRP2, ENSG00000275634, ATP2A1-AS1, ENSG00000261459, TWNK, GLIS1, OSR2, LOC101927661, CCL18, MIR9500,
CLBA1, ENSG00000283440, NFKBIA, SKP1, FOCAD, SNORD3D, SNORD1C, TIPE2, C2orf42, SNAP23, SNAPC1, KCNJ2-AS1, CRADD, AC009303.3, CDC26, SLK, ERMP1, ZNF142, KIF16B, ARRDC2, ITPA, SH3BGRL3, MCOLN1, ENSG00000203761, AC079834.2,
AC084082.1, TRIM48, MGAT4C, ZMYM2, LINC01270, LOC124904634, AC048341.2, MRPL36, APCDD1L-DT, AC018653.1, STAM2, CNKSR3, AFF4-DT, NAMPT-AS1, RNA5SP456, ETF1, COX8A, NMRAL1, ZNF778-DT, LOC124900452, MT-TC, EPOR, ZNF8, PPEF1, SERAC1,
IL21R-AS1, MTMR12, DNAAF3, PCOTH, CHRM3, VTRNA1-2, ENSG00000259709, ENSG00000259409, ENSG00000279340, LINC01124, ENSG00000275956, EXOSC1, DCLRE1A, EIPR1, GOLGB1, OR1N1, TMEM120B, AAMP, MBD4, MIR4755, GFPT2, HMGCS1, MON1A, TTF1, GSK3B-DT,
KIAA1191P1, LINC02473, MARCHF6-DT, CTIF, ECHDC1, SYNE1, SRL, KLHDC3, MSMO1, ENSG00000233590, LZIC, TAF4B, LINC01179, PARP8, ARX, MIB2, WNK4, MANBA, ENSG00000279748, TLR5, KRT10, RNF150, AC064801.1, FLT3LG, ABHD14A-ACY1,
HSBP1, STARD4, PDK3, NDUFV2-AS1, BTAF1, ENSG00000230310, AL008718.2, CD164, CEP131, ATP11A, OSBP2, HOXC-AS1, OGT, ENSG00000277511, RNF34, FHIP2B, RABEPK, AL357078.1, ENSG00000252139, ING5, SLC29A2, SMO, RAB39B, DNAJC13, SAT2,
ILKAP, IRF2BP1, RNU6-893P, ENSG00000257622, DPP6, NDUFAF1, ENSG00000268133, ZC3H7A, ENSG00000214111, PEX26, UQCR11, GON4L, PPIC, RAMP2, GIT2, AL356481.3, CFLAR, NCK1-DT, EGR3, FCRLB, LAMTOR5-AS1, MIR4512, ENSG00000234928, ACTR6, ENSG00000156273,
UNC5C, SHISAL2B, PSD, AL354950.1, ENSG00000256717, BOLA3, PABPC1L, SF3A3, CSNK1G3, MICOS10-DT, ZSCAN5A-AS1, TMEM129, PTGER4, PLSCR1, MIER3, TRBD1, ENSG00000272145, ZNF554, SLC35B1, NRG4, MRPS15, TIMCC, MTND5P19, ENSG00000272367, ENSG00000261832,
AC084866.2, MORC2, ENSG00000260148, SUPT7L, RUBCN, STARD5, DICER1-AS1, ARRDC3, LINC01352, HAND2-AS1, AC091231.1, PRKD3, P2RX5, TOR1B, DSCAM-AS1, ENSG00000267518, HLF, SUPT5H, PRR16, XRCC6, RN7SL350P, UBR5, HOXB5, MIR6775, ZNF226,
RAD17, PLPBP, SLC30A5, KRTAP4-9, CCM2L, CORO6, ENSG00000250622, OSGIN2, SLC26A7, C11orf96, MAN2A1, RRAGB, PET117, MT-ND1, TRBVB, MC4R, ENSG00000213204, PPP1R3E, AC026691.1, MIR132, GNPAT, LINC02987, ZBBX, ENSG00000260870, ENSG00000228481,
OSER1-DT, KBTBD4, SNORD89, SHC4, SCAMP3, SEC22A, RN7SL804P, ENSG00000266527, CPSF1, LINC01305, SPMIP10, PEX10, C4orf33, LETMD1, SGSH, CSNK1G2, ENSG00000257921, SIRT7, RIPK2, ENSG00000281641, PPIL1, GTF2A1, COMMD6, SDC2, ENSG00000236677,
GLCCI1, ENSG00000227492, UBALD2, AC079949.1, CYB561D2, LINC01843, LRRC59, ENSG00000261606, WFIKKN1, CLUHP3, STAG3, AC006157.1, RNU6-412P, SERINC3, PLD1, CSNK1A1, RABL6, ENSG00000283402, NR3C1, LOC101927822, RPUSD3, TUSC2, WDR33, SNORD36C, EPS15-AS1,
LOC100419830, CPT2, ENSG00000279392, WDR81, METAP1D, FAM161B, SRGAP3, ENSG00000218125, ENSG00000267287, AC015795.1, ENSG00000278572, FLNA, C2orf69, PSMD13, GGA2, POP5, ZFTRAF1, LINC00467, GET3, PIGY, DPYD-AS2, DSCAML1, NEURL2, KLHL25P1, MYO18B,
C2orf72, PMS1, GNRHR, ZNF609, AP1G2, SYNCRIP, ZNF107, LINC02168, AC107027.3, ENSG00000260992, MSRB3, RPS3, AC012368.1, MIR3921, TMED10, CFAP210, ADARB1, LOC101927143, ENSG00000245904, ENSG00000249069, PDLIM1, ZMIZ1-AS1, PPP1R42, ENSG00000254610, LIN7C,
RNU6-194P, PSMD4, ETFBKMT, LINC01134, ENSG00000260687, PIM3, WDR59, AC022211.3, TMED7, RNU6-1045P, SUZ12, RF02164, RABGGTA, TPM1, NR2C1, AQP7, ENSG00000227753, RNU6-1137P, SNRPG, AC002401.1, MIA3, SVOP, SWI5, SLC39A9, RALB,
KDM3A, SPATA12, MED20, TMEM33, RAB15, BTG2, GSKIP, SYNE2, TNS3, ENSG00000278962, SPRTN, AL354813.1, AL353732.1, CSPP1, SF3B3, ENSG00000249141, STOX1, LINC00852, NSMCE1, EXOSC8, HSPD1, ATP6AP2, CEP164, AC131159.1, UQCR10,
LLPH, PBLD, ENSG00000282527, COX16, AL161757.5, SKIC8, JMJD7, CCDC88C, TNFRSF1B, LSMEM1, USP21, RPL12, CASP3, PPP2R5A, ENSG00000234036, PTK7, ZNF224, ENSG00000226445, FBN3, GAR1-DT, ZKSCAN8, ULK3, H2BC20P, WASHC2A, PRRT3-AS1,
CACTIN-AS1, RUSF1-DT, AC108676.1, VAMP2, ENSG00000266673, B4GALT6, FGF2, AC017104.3, PDK4, SEMA6A, EDN2, ELAPOR2, SLC10A3, STOML2, SLC22A23, RSL24D1, HOXA2, ZNF383, ABHD6, COMMD2, ZNF583, HELB, LINC00879, TPBG, ALDOA,
AC022395.1, PSTPIP2, NUDT19, XRCC4, ENSG00000224361, TSPAN6, TOX, COQ10A, KLHL11, AC004854.2, KMT2A, ZNF786, PDC, NEIL3, INPP5K, SPAG4, NUFIP2, LSM6, LOC124900179, ENSG00000217776, AMOT, GPATCH3, AC127024.2, LOC107986837, ZNF311,
DHX15, SF1, DMBX1, TAF2, ENSG00000238168, ASL, ENSG00000258694, ENSG00000267618, EGFL7, RNF122, ABCG4, WDR70, GNPDA2, NUDT19P5, ENSG00000254854, SUSD2, BORA, PROCA1, ENSG00000280194, PRR13, AC010913.1, SNORD17, PGAP6, ZNF234, CMTR2,
SPPL2B, AC092653.1, PPOX, OR5BT1P, AC008543.5, ABHD17B, E2F6, ZNF77, BCL7B, MRE11, METTL14-DT, STRIP1, RFX2, EFHB, CCRL2, DNAJC30, MTA3, SRP54, LOC101927557, FAM229A, RN7SKP168, BRINP2, SHROOM1, DZIP1L, NYNRIN,
TTC21A, LOC105377329, GJC1, COX10, VEGFB, ADGB, ENSG00000214559, ENSG00000268564, ENSG00000124593, AL139035.1, AC096586.1, EPS8, ENSG00000231424, KMT5C, LINC02289, TPI1, SNORD51, ARMCX5, SLC25A20, ZKSCAN4, BORCS5, SYT4, GPR176-DT, GREB1, ANKRD19P,
ACAD11, ZNF655, DOK6, HOXA4, RRP36, TMEM50B, HNRNPC, MACO1, ENSG00000257802, AC068057.1, LRRK1, RMDN2, ENSG00000282381, TM2D3, MFSD11, BUB3, CCM2, CRY2, ENOX2, TMPPE, AL355076.2, ENSG00000234509, GORASP1, CEP128, RAD50,
SNORD26, NRCAM, TF, AC007493.2, LYRM9, ACIN1, MPRIP, MIX23, AGBL1, SLC39A5, YRDC, VCF2, KLLN, KRTAP12-3, RTL8A, MARCHF8, AC005909.1, NFKBIZ, ENSG00000224043, SLC7A11, RPL17P14, NUP153, PSME3, RANGAP1, CCNL2,
AURKB, ENSG00000224523, PACSIN2, TMEM130, SLC4A5, H3C4, CASC11, RN7SL1, FAM86MP, RNU6-513P, WDR24, DEF8, CHMP2A, CASP7, SEMA3E, CYB561D1, C5orf24, AC004832.4, RNU7-1, AUH, MXD4, MRGBP, FAR2P1, ENSG00000257129, ARHGAP11A,
RN7SL306P, HNRNPA1, MYT1, ENSG00000166848, TOP3A, ENSG00000228943, SNORD3J, ENSG00000273299, ALCAM, ENSG00000119660, RMP24, TFRC, ARHGEF7, TAS2R18P, PTGES3L, VMO1, CNPY3, SNHG5, ENSG00000281674, MARCHF1, CAPN1-AS1, UQCRQ, TXNL1, SNORA17B, MACROD1,
ENSG00000260565, AL354733.2, WDFY1, HIGD1B, AP002360.2, MB, RIPPLY2, CXXC4, CILP2, ENSG00000269646, PYGL, ENSG00000231584, LURAP1, EOLA2-DT, MIMS2, ENSG00000259925, SECISBP2, PLAGL1, NUP98, GPHRA, CST3, HSPA9, AP000146.1, SCCPDH, CATSPER2P1,
CSTF3, RNU6-885P, AC108449.2, VSTM2A-OT1, ACAD8, ENSG00000235685, LMNA, SEPHS1, TIMM23B, TTK, TMEM18, TRAV8-1, SEC22C, ARK2N, FAM171B, EYA2, MIR4740, ENSG00000234062, DZIP1, HPS1, AC078929.1, NASP, KRTAP1-3, NOL3, AQP4,
DIPK1A, AC015908.3, ZNF44, ENSG00000261427, CHADL, RPL23AP82, SEPTIN7P11, PNPLA2, LOC100652758, ORC1, NOM1, EMC8, AL355073.2, CD81, ANXA2R, PABIR3, FABP6, GPT, SNRPC, AL139412.1, LOC101929106, AC092868.2, TMEM168, WDR76, CLDN8,
KCNQ2, TEX38, ZNF436-AS1, SAT1-DT, AC021351.1, BAZ2B-AS1, ENSG00000255507, SNTB2, GOLM2, S100B, KCTD5, AC010761.1, VCF1, TRNAU1AP, CADM1-AS1, LOC100133252, ENSG00000225039, ENSG00000229616, DDR1, RPL10A, DNAJA1, LINC00678, RPL7P4, AL354979.1, AGTPBP1,
SEC63P1, APPL2, SNORD55, PRDX6, KLHL28, ATAD1, COXFA4L3, PLS3-AS1, LOC100419851, PDK1, PNPLA3, ENSG00000228327, MROH7, YWHAZ, PLCD3, EGR2, KHDC1-AS1, OSBPL7, ANKRD52, MIR454, ENSG00000259404, ENSG00000267174, TBX6, ELP6, SUCLG1,
LINC01679, NCAM1-AS2, SDCBP2-AS1, TLE3, ENSG00000226355, AP003119.1, CD74, TEDC1, PPIG, MRPL24, ENSG00000250563, RNU6-1190P, MIR548AW, TCEAL4, LOC101927687, CCDC121, ENSG00000280417, ENSG00000271526, FAM131A, HCFC2, TOP3B, SNX4, MACIR, ENSG00000235663, YTHDF1,
SLC13A4, ENSG00000259132, AP003419.2, ENSG00000235189, ENSG00000271100, AL451127.1, SF3B5, HHEX, ZNF165, DRGX, RHOF, ZNF502, ARFGAP2, AL356859.1, LARS2, ENSG00000261431, BMPER, PDZPH1P, FUBP1, CERKL, AC115618.1, CRY1, MTERF4, UBQLN4, CDK2AP2,
LRPPRC, STX18-AS1, NFIC, F11, GPI, CORO7, GALNT10, ENSG00000249967, FAM204A, CEP97, SH2D6, LOC107984948, LINC02615, ENSG00000234890, PHC3, TAFAZZIN, TATDN2, DEPDC1-AS1, NAA10, NCR3LG1, TTTY14, KCNAB2, ENSG00000243491, GSK3A, ARHGAP12,
TMC6, ENSG00000250349, ITGA9-AS1, SMIM26, KCTD19, ENSG00000063587, RNU6-597P, PPP1R9B, MIR1538, RN7SL521P, SNHG10, PRKCQ, LINC00907, RN7SL525P, CCBE1, FAHD2A, AC010761.6, AP1B1, DKFZP434A062, SLC67A2, ENSG00000215483, TM2D1, AC008522.1, NFYC, SH3TC2,
BRCA2, ENSG00000251301, AC006111.2, MFSD1, CLDN12, NKILA, RPS4XP16, ENSG00000278324, LGALSL, STIM2, ENSG00000280717, ENSG00000237525, NPAS1, BEND3, ENSG00000234871, ATG9B, RNA5SP116, SNHG16, LOXL1-AS1, EYS, SRSF7, RPS27P30, LYST, AC007834.1, AL358472.4,
ENSG00000228681, FAM120B, ENSG00000236867, TMEM147-AS1, TPH2, PNMA2, MT-RNR2, SLC25A40, ZBTB38, ENSG00000255432, ENSG00000275681, MIR1915, ZNF14, HAUS7, PRKDC, HSD17B7, CCDC159, ZNF587B, NACA4P, ANGPT1, MAPRE3-AS1, MIMS1, NDST2, ENSG00000269054, AC253536.6,
ENSG00000272081, FBXO11, TAF10, RHBDD2, UBE2F-SCLY, PRUNE2, AC127496.2, ARMC12, MRPL37, DUXAP11, ENSG00000229186, OTULINL, HMMR, AC073957.2, FLJ30679, RNASEH2B, ENSG00000270273, CHRDL2, SPATA4, ARHGEF28, ENSG00000268797, ENSG00000279838, EZR, MIR3149, MAPK8IP1,
ENSG00000278992, TCF7, TTLL11, AL138831.2, ZC3H10, ZNF669, MIR4681, EIF2D, ENSG00000234099, TOR2A, AL139393.2, ENSG00000260285, EIF2B5, ENSG00000232739, ZNF252P, ENC1, LINC02908, PPFIA1, RPS23P1, AP002812.5, MTND5P23, ZNF200, PRPF39-DT, ENSG00000259788, ENSG00000238045,
SLC25A45, ENSG00000273784, DPP3, TMC7, LMAN1, NOSIP, RNU5A-2P, DEAF1, C1orf50, FAM86KP, INSM2, NLK, ACTN2, ENSG00000151327, PLEKHO2, ENSG00000225511, NKAPD1, AP000894.4, PCGF5, EML2, AC022509.4, AGO1, TRIM35, EMB, MAPKAPK5,
P4HTM, GNB3, GSTZ1, HSD17B10, TLL2, SLC7A5, LINC00385, USE1, WDR89, MTERF1, SNAPC3, THOC6, SLC19A3, SNORA71E, TRAJ38, LPP, LINC02633, CLIC1, EEF1D, MYCNUT, VPS9D1-AS1, LAMTOR5, SLC38A12, CD2AP, AC012531.1,
RN7SL473P, ENSG00000258691, DNAJB2, ENSG00000221990, OSBPL11, POMZP3, ACVR1B, LINC02614, MAGOH-DT, ENSG00000239602, CDO1, TAF12, LOC124900553, MTRF1, SNORA16A, ZNF789, GPR156, PSMA5, PIK3R5, MZF1, CPNE3, CLTB, RBP3, DLX3, ENSG00000242337,
RNU1-2, MEFV, TRIM51CP, TP53TG1, E2F3, LOC105370769, ZEB1-AS1, AP000347.2, MAPK15, CCIN, C19orf25, RRP1B, FAM81B, MKLN1, AL356299.2, ENSG00000168852, ENSG00000225193, NIF3L1, ENSG00000234772, TMSB4Y, AC090589.3, ENSG00000250222, ENSG00000240790, ENSG00000260219, FAM234A,
MBD1, ATP1A3, ERCC5, AL450468.2, ENSG00000260249, ANKDD1B, TTL, RRM1, SLC60A2-DT, SLC27A2, ZNRF2, TIPARP, C9orf40, MRPL47, ZSCAN22, BICD2, CD96, DHRS7, ENSG00000242759, PHTF2, ENSG00000271040, MTCO1P11, SNX16, H3P36, ZCCHC24,
AC018690.1, OTUD7A, AC092757.2, IBTK, MCMBP, AC008667.4, CCNT2, SCN3A, AC002550.2, USP37, RAD51AP1, MIR627, RNA5SP379, SCARNA13, ENSG00000257531, ZNF282, RSPO1, UBXN7, RAD51B, FILIP1, AL049796.1, ZNF818P, AL133372.2, AL021707.3, FARSB,
NLGN4X, ENSG00000283251, TBL3, MAPK14, ACBD5, HPCAL4, ENSG00000256464, USF2, RS1, PDZK1P1, B4GALT1-AS1, DENND2B, AL591623.1, CAP2, ATXN7L3B, WDR45B, CWC15, PGRMC2, OLFM3, C6orf141, LINC02754, ENSG00000271361, ENSG00000272556, ENSG00000283299, SRF,
AC011445.2, NABP2, ENSG00000232947, GINS1, MARCHF6, AC005005.3, RASEF, AL050403.2, MTND6P4, HBAP1, PARP9, NAA20, ZNF507, TNK2, AL691482.3, HEMK2, CCAR1, STXBP6, IL23A, COA7, UPF3B, ENSG00000236636, TIGD3, RNU6-91P, ERN2,
GUCY1A1, VANGL2, EED, GHITM, ENSG00000229947, LIN9, ZFP3, SNHG17, MGP, ENSG00000256646, ENSG00000226944, NIPSNAP1, ENSG00000279319, ZMAT5, MYLK2, FARSA, RAB5IF, PCNX1, DCTN2, PEX16, CCDC90B, BTBD8, PTPRVP, ARNT, GOLPH3,
RBM25, RPL7P6, SYF2, SDHAP1, SLC39A12, ZNF7, CHKA, SNORD96A, TACC3, SMC6, AC105020.1, SELENOI, TSNARE1, BBS1, WDR41, FOXJ1, SNTN, MIR4671, MIR3929, AC010271.2, BTBD6, RHOB, MNT, MIR3187, RASL10B,
PNRC1, GRM2, SOX11, TRIM25, C9orf85, NIPSNAP2, ISCA2, LRRC78P, G6PD, DHRS7B, EMC4, CDKN2A, VPS50, MIR4271, SCAND1, AIFM1, KLF2, AC139149.1, USP42, MAPK13, TMEM266, P4HA3, PLSCR3, ENKUR, AC007563.2,
SYT11, WDR97, PVALEF, HDAC5, AL137024.1, RASGEF1C, DDX56, KIF1B, ENSG00000267416, SMG7, MIR3138, HYCC2, SYCP2, ENSG00000260614, LIN28B-AS1, DOCK8, PRKD3-DT, MIR642B, MEX3C, WEE2-AS1, INTS6-AS1, BNIP3P25, ANGPTL1, FNDC11, DAO,
THG1L, LSG1, ENSG00000220848, C9orf72, ENSG00000204860, ACAP1, ADGRL2, RN7SKP4, SFTA2, GAN, AGBL5-AS1, FDXR, PPA2, DDX11L10, EMSY, U47924.1, GORASP2, TSG101, HSPA14, MTND1P5, PSPC1, TMEM127, MRPS33, SLC6A9, AMACR,
NUDT3, SCRIB, STRADB, MYO15A, ENSG00000225975, CHMP5, SHLD2, PAPLN, ZDBF2, ENSG00000231711, RBM20, TMLHE, WASHC2FP, MIR374A, CCT4, AGA, SYT7, LAMP1, FAM225B, IMPA2, ACVR1, RNU6-844P, IL1RAP, SLC24A4, IQCB1,
FFAR3, ARID3A, ENSG00000224358, JRK, GDPD1, SCYL2, RBM34, AL360182.2, ASS1, MAF1, ABHD13, TTC9C, ST6GALNAC2, PCNX2, RAPGEF5, KIF6, TMEM167A, CIMIP5, FBXO33, LOH12CR2, SACM1L, NUDT21, PBX1, WNT2B, LOC105377134,
ARFRP1, AL390066.1, PTH2R, FDXACB1, GAL3ST4, LINC02309, TNFRSF10A, ENSG00000267452, DIAPH2, RNF11, MIR145, PAPOLG, CDCA7L, PSMD2P1, AEBP1, SPAG8, SOCS1, TRGV1, FOXI3, NRIP3-DT, UBALD1, CD1D, WAPL, TXNDC17, CEP15,
CUBN, ENSG00000249540, ANLN, ENSG00000267858, AC009093.4, ACVR2A, PDE4D, FAM111A, FRG1HP, CEP95, ENSG00000270299, CACTIN, RPL26P8, GRK3-AS1, AC118754.2, PFKP, CDIN1, MAPK10, MFAP4, RNU6-2, FHOD3, CLEC4OP, HJV, STEAP3, DGKK,
LMO3, VMAC, CCDC146-AS1, ASH2L, CDYL-AS1, SPNS3, ENSG00000228638, TCP11L1, NKAIN1, SLC25A23, ELP4, FBXL15, CNTNAP1, DUS2, PHYHD1, H4C3, MAPK8, ENSG00000227417, FBXO15, ITIH4, DYNLL2, MT-TH, ITGA5, BKGD, GUSBP1,
CCP110, AL138895.1, CCDC88C-DT, ZNF256, ENSG00000229273, POLD3, TCTN2, TRIM65, AKAP7, HSPA8, EPS8L2, TYW3, PRRC2B, RNU1-155P, CARD8, CCDC28B, KATNB1, INSIG1-DT, LRRC23, ENSA, SH3BP5, AL358781.1, NRF1, CCNB3, ENSG00000228525,
TYRO3, XPO6, TMX2-CTNND1, ULBP3, AC009120.2, OAZ3, ARPC1A, MFF, LDLRAD4, TM7SF2, CEP120, SFMBT2, PRR11, ZIC2, MEIS3, GALNT14, VPS16, AL138966.2, RNA5SP452, DOCK7, CYP27B1, SNORD110, SCN2A, CYREN, CCDC192,
AC110716.1, PINX1, PSME2, TNFRSF11B, PAFAH1B2, FAM221A, H2AZ2, ENSG00000255983, RAB27A, CDIPTOSP, ENSG00000279822, ATP6V0A4, XPNPEP3, Z99943.1, PHF13, IGLVV-66, BSN-DT, H3C11, TRBV27, SCML2, MALAT1, MIR34AHG, POLD4, NID1, CCDC194,
ENSG00000266086, UBE2O, AP001271.1, LRP4-AS1, EFR3B, ASB15-AS1, TEN1-CDK3, ENSG00000263627, CEP170, MARS1, RPL36AP1, AL355075.4, DVL3, PLD5, HSPB8, DCP2, AC087752.3, ENSG00000254010, ZNF652-AS1, RND3, EIF5A2, PSMA7, EEF1A1P8, ZNF23, AC008440.3,
ZNF17, AL391863.2, RPL11, GNAT1, SNHG20, MEF2C-AS1, LINC01933, EXOSC10, CEMIP2, UNC119B, GPR149, ANKFY1, IRF9, LNP1, DNAAF4-CCPG1, ZNG1E, RPL21P19, NSUN6, GPX4, ENSG00000248127, ENSG00000236437, PCYT2, ENSG00000231513, AC024075.3, ZNF740,
GATAD2B, FAM8A1, AC023051.1, BCL7A, AL512598.1, FHOD1, ABCB9, LMO7-AS1, SRD5A1, BCL2L1, PGBD4, ENSG00000248461, CHAC2, SLC4A8, DNAI4, ENSG00000230323, LOC105370532, AC087289.2, LYLDT1, RPS6KA2, GMCL1, PRMT6, CCDC137, CA12, PIGV,
DSCR8, ACTR1B, FASTKD3, TRIM2, PAQR6, CATIP-AS1, PTK6, AC004223.2, PLXNA4, CLPTM1L, ENSG00000257820, ENSG00000249302, COQ2, ENSG00000257327, AC090527.3, ENSG00000279619, AP001469.2, SOBP, CXCR4, ZIK1, HELLS, ENSG00000280890, ENSG00000279446, AC012508.1, LINC00691,
SLC7A9, MTCO3P41, TNS2-AS1, TMEM64, POLR2E, UBE2N, LINC03052, FAM120AOS, NFKB2, ARV1, BET1L, GAPDH, LINC01992, RAB6B, WASHC5, RPL4P3, SEC61G-DT, SLC6A6, C2orf15, FOXO3, LINC00957, RAB8B, SLC44A2, ZC2HC1A, SPRR2D,
ENSG00000279140, CNTN4, ENSG00000255958, ALDH18A1, ANGEL1, C5orf58, AK3, MAP1S, AC130456.5, PAX6, ENSG00000225857, TRAJ50, CDCA2, ENSG00000234379, ADH5, AL049836.2, ENSG00000200783, MRPL53, YPEL3-DT, ENSG00000272269, LINC01356, GNAT2, SPRED3, MPI, LRRC41,
DHFR2, MYO19, CBX1, ENSG00000251078, ATF7IP2, ENSG00000255835, BCAS2, BUB1B, FBXO38, MRPL43, RPL19, WDR20, TLN2, ENSG00000260714, DUSP1, MRPL21, HAT1, Z98884.1, ENSG00000206145, RBM15B, ASCL1, AC110792.2, NEUROD4, FAM111B, PRRX1,
MCM9, STK4, HNRNPH1P1, CLDN16, DGKE, IFI44, RNF216P1, RHEBL1, EGF, C17orf113, FGF9, SNX13, ENSG00000251535, C22orf46P, PNRC1-DT, LIPA, RFK, RAB3IL1, CTSW, IDH3A, ARL3, TMEM135, APOOL, MAGI1, ZMAT2,
MEAK7, RFC5, MTBP, VPS45, AP005131.2, KMT2C, SUGT1P4-STRA6LP-CCDC180, ENSG00000265015, TIGD5, RNU6-531P, KCNF1, ARRDC3-AS1, RBMX2, APEX2, LAMB4, LIMS1, ADAD2, CALML4, MEF2D, AC233992.1, PTPRCAP, SWSAP1, LHX9, ENSG00000267654, CNST,
PTK2, C5orf63, AFG1L, ENSG00000278865, ARHGAP32, PRNP, LRRC8B, GNPNAT1, GPD1, EIF2AK1, TUBG1, NUP37, RAD23B, FLJ13224, ENSG00000248528, FREM1, AC078962.1, USP31, ZNF561, DAND5, LTBP1, DRAM1, RLIM, KIF2A, HSCB,
TRAF6, CASC3, ENSG00000277112, ELAVL4, AC008608.2, LOC105374593, YPEL4, SYVN1, ZCCHC18, PUM2, ADAM11, RDUR, TDRP, GET4, RNU5A-5P, AL096803.4, ENSG00000237301, ENSG00000272195, WDR1, PSG4, TRAIP, BECN1, SIL1, LYPLAL1, ENSG00000225906,
TAF9B, ZNF674-AS1, ENSG00000267477, DNHD1, ENSG00000258376, INHA, PCF11, AC015631.1, GRIPAP1, MATR3, FCRL4, HDAC3, MIR6783, HSP90AA1, AC107373.2, SNAI1, ENSG00000279253, CCDC28A, ZFP62, AC044839.2, ENSG00000223624, SPCS3-AS1, AC025262.1, ENSG00000280571, CIT,
NUP210L, ENSG00000259347, SMARCC2, CASKIN1, MRPS23, DDO, MIR1205, GLO1, YIF1A, TRIM27, ARMCX4, INTS6L, CYP46A1, MAMDC4, LOC105375750, IDE, LOC124900430, ENSG00000260874, FCER2, SCGB3A2, LPIN1, LINC02693, SARNP, RAD54B, TALDO1,
LOC124900541, GFM1, ABCE1, SLC37A4, ZNF551, EPHA6, DUSP11, SYT14, ETAA1, CHRM5, EVPLL, MIR4633, ASPM, PDE7B-AS1, HGH1, ENSG00000273154, PROCR, ENSG00000248715, AC015802.4, ENSG00000236255, SLC35B2, MCAM, CAMLG, RSRP1, DACT1,
STAR, DHRS1, KIAA1671, LOC124906209, KDELR1, PCNA, GPR155, AL359237.1, ZBED5, MAGOHB, UNC13D, ENTREP2, NBEAL1, DNTTIP1, NR1H3, CDIP1, ENSG00000244712, COPG1, NPTX2, JAKMIP2, RELCH, EIF4E3, TILRLS, RAB11FIP3, LUC7L,
AC005009.1, EDA, CTR9, PTPN4, CCDC71L, MON1B, ABHD17C, MT1X, TRIM51, RNF44, SRFBP1, ZNF772, AC093642.1, PRR14, TIMP2, UQCRFS1-DT, TRMT2A, ZNF101, THAP11, UBAP2, RN7SL794P, ETV1, RPL13P5, KANK2, TTC8,
SV2B, ENSG00000278050, DYNLL1, RPS10, STOML1, OBSCN-AS1, PCP2, ZNF547, SLC25A43, AKAP9, CERK, GABRA3, SERINC5, AP001922.2, U2SURP, PTHLH, SNRPB2, ZNF329, AL360012.1, NF1, HOXB-AS1, ENSG00000283549, AC093249.2, TBC1D2B, HTR3A,
DNPH1, STAP2, LOC124904048, FBXL8, MED22, ENSG00000259827, JRKL, MICAL2, CSTB, AC145285.6, SH3RF1, GNA12, USP10, DNAH7, ENSG00000253370, PRPH, SDHC, SNORA51, AL645941.3, SMOC1, ELOVL5, ALPK2-AS1, LOC115308161, ENSG00000260641, IPO13,
INKA2, ZNF462, CMC1, ENSG00000271269, RPS15AP30, GOSR2, AL353622.2, LOC124900188, FKRP, ENSG00000240429, AC004895.1, ABHD12, ENSG00000231802, ERGIC3, EDC4, TSFM, AL021878.2, IREB2, LSM11, TRIM51FP, MEOX1, FAM32A, MIR644A, POC1A, TUB,
RNU6-11P, ENSG00000228043, H3-3A, LRWD1, RHOQ-AS1, AVIL, MIR7977, AC018653.3, LOC105371789, SNORD105B, ENSG00000235501, RBM28, MIR573, ENSG00000182912, PALM2AKAP2, PIEZO1, FSAF1, DNAJC9, ENSG00000231079, H3C13, SPC25, UBR2, RPL7P47, PUF60, AP4M1,
KIF27, RPL21P83, PCK2, CCDC171, ZNF805, XAB2, ENSG00000250995, H2AC25, AP003306.2, LBX2-AS1, NRN1L, OTX2-AS1, ENSG00000267751, MOB4, AC008735.2, MAP3K19, MYSM1, FBXL3, PDS5A, CENPW, AATF, AC009107.1, PTPN21, EFCAB12, CCDC169-SOHLH2,
CDHR2, ENSG00000259833, SRRM2-AS1, CHGB, WNT5B, AQP5, GORAB, RPL31P13, MICU2, DLGAP1-AS5, ZFAND4, MTSS2, MTURN, ENSG00000261226, KIAA0930, SAC3D1, CD36, TOP2A, NUDCD2, DISP3, TSPAN10, ENSG00000260899, ENSG00000256552, TGFBR3L, SCARF2,
PRC1-AS1, IFNGR1, SMURF2, CPTP, MTCO3P24, BANK1, MEPCE, TCAIM, DHTKD1, Metazoa_SRP, ANKHD1-EIF4EBP3, GSTM4, ZKSCAN7, UXT-AS1, GPR17, CUL4B, CENPL, ENSG00000259581, USP5, AL133520.1, NAF1, NT5DC1, SMC5, CERT1, UBE2Q2P1,
EBLN3P, DCAF8, ENSG00000256276, SLC38A11, ENSG00000257839, ENSG00000257052, AL022323.3, MAFG-AS1, MRPL4, METTL16, MIR607, HYPK, SP9, SPATA2L, PLEKHA6, TRIP6, ARID5B, AC092925.1, MIR629, ZNF791, LPXN, OPTN, ASPSCR1, CFL2, ENSG00000279616,
TAFA4, ENSG00000282774, MAP3K7, AGAP1, AC004803.1, RNU6-1245P, PANK2, ATF6-DT, GLA, PPP1CA, TRAJ23, SNORD35B, TEX10, TMEM95, AL365181.4, PTPRU, ARHGAP10, SNORD73B, IFT140, XKR6, U47924.2, ING2, AC093503.1, CIAPIN1, AC068418.1,
ENSG00000246203, ZNF71, AL020996.1, EHHADH, METTL2A, MYH10, ENSG00000266718, RSU1, RNU6-1288P, CUX1, POP4, PTPRS, RNH1, WFDC3, TMEM60, DNAH10, TSLIG3C, CCNY, CYP51A1, NUP88, ZC3HAV1L, ENSG00000260519, PTMS, AC254629.1, HMG20B,
ENSG00000279673, COL1A1, LMOD3, ALG12, MALT1, SNORA24B, APPBP2, NUDCD1, LINC01426, C1RL-AS1, NXF1, ENSG00000237021, PCDHA8, SUMO2, RTL8B, DHRS13, RNVU1-15, IFNAR2-IL10RB, PDCD10, SNORA27, ENSG00000273270, MAP3K12, AP003068.3, AL008635.1, AL450344.1,
SSBP2, NACA, EPM2A-DT, RNA5SP392, AC015845.2, AC243773.2, AC090510.2, USP46-DT, ENSG00000260156, TYRP1, GNB5, STRAP, ENSG00000273432, AC239799.1, ENSG00000233672, ZNF721, PIM2, MIR7849, AP005137.2, BAZ1A, ZCCHC9, NADK, AUTS2, ENSG00000247853, OAS3,
CFAP298, STK32A, RNA5SP493, RPL7A, AC079610.1, RNU6-437P, NMUR1, CASK, SLCO5A1, ZNF140, ENSG00000229989, POM121, DAGLB, PODNL1, HSPB2-C11orf52, GNAS-AS1, DAPK3, VMA22, APBB2, ENSG00000279845, A2MP1, AL139384.2, ARSF, USP28, CAMTA1,
SELENOW, MAGEF1, FZD2, ENSG00000255517, RNF40, ECHDC2, ISL1-DT, RNU12, ARL9, RNASEH1, L3MBTL2, AC091564.3, ENSG00000254638, LINC00632, ENSG00000186301, PDCD5, ENSG00000264174, AC007950.2, OTULIN, DUSP3, AVEN, PSMC1P11, CAMK1G, PPP1R17, ATG4D,
ZC3H18, DLGAP4-AS1, TIGD2, AC093484.4, ENSG00000219622, B3GNT4, C19orf53, NPDC1, GGCT, AC002310.2, AL592146.1, NONO, RPL15, CARMIL2, ZBTB35, POLD1, TRAJ31, AC092620.2, EXOSC2, ENSG00000235050, MIR7843, KCTD12, AC092720.1, TMEM126B, UBAP2L,
AP3B2, FAM86EP, BIRC5, RPL10P15, AL596094.1, SFPQ, MED8, TCOF1, IRS1, ENSG00000270330, PHYKPL, CD70, UIMC1, ENY2, LAX1, SIGLECL1, ASF1B, SNCG, YAE1-DT, ENSG00000223485, GPC6, DBT, ENSG00000231856, EHD2, ESS2,
COQ5, DIABLO, NKIRAS2, SLC2A12, ENSG00000257164, ZNF385A, UBE3B, VESTAR, TJAP1, ARSD, MZT1, RMDN3, PIK3CB, LINC02870, MIR548Z, PSMD5, ENSG00000214067, FGFRL1, SLC35E1, ACTN3, GOPC, FBXL9P, GKAP1, DGKD, SLC48A1,
NDUFB6, PARM1, TMEM184B, B4GALT2, PIGO-AS1, THAP5, CHKB-CPT1B, DYNLRB2, NDUFAF6, WWC2-AS2, TDH, ZNF415, WBP11, AC114489.1, AC242426.3, RNA5SP495, STARD3NL, HFM1, SLC1A6, BLOC1S2, ZNF337-AS1, ENSG00000267980, SKOR2, RPL8, ZHX2,
KAT2B, INTS11, MAP3K13, AC083880.1, WDR53P1, KBTBD11-OT1, ENSG00000232298, CHD1, ALKBH1, SSTR2, MTND3P5, CRELD1, SNORD72, ENSG00000269749, BCAN, B4GAT1-DT, ZNF410, SSU72-AS1, DNAJC1, FHL3, ADORA2A, DAG1, ENSG00000270321, TFG, BBOX1-AS1,
KHDRBS3, ENSG00000273184, AC103702.1, SPX, PHKG2, MAN1B1, HYI-AS1, GLRX, SNORA74D, DSTN, MTCO1P38, LINC02981, CLEC1B, ENSG00000222693, TOLLIP, CLASRP, AL031848.2, PIM1, ZNF582-DT, GRIP2, ENSG00000269961, LINC00641, ENSG00000203706, SNORA24, ABRAXAS2,
IVNS1ABP, GDE1, PHF5A, COA4, ZNF418, CDK6, PRICKLE3, ENSG00000233825, AC007389.5, RNF144A, TUBB2B, DCAF16, PPP3R1, MIR3913-1, NEURL1, AC008686.1, GPBP1, RBSN, CDC20B, HPS6, TOGARAM2, MIR4757, NFIX, LOC124902453, ANGPTL2,
MXD3, ESYT1, RN7SL569P, PPM1K, GRIA2, ENSG00000252211, PRICKLE1, AC104564.4, RPE65, VPS28, HADHA, SNAP91, ENSG00000225755, ASNS, RNF182, WNT9A, EXOSC4, ZNF460, AL139099.2, MFSD8, ATG14, RPS6KB2, SS18L2, RHOH, LIN7A,
AP2A2, RCHY1, NIBAN2, KDM6A, ASXL3, SRCAP, MARCHF3, ENSG00000232830, MTND4P26, AC114956.1, COX4I1, PPP1R14A, H2BC17, PIP5KL1, DHX29, RWDD1, PACS1, C1orf167, PRICKLE2, ENSG00000279288, HNRNPKP3, MTCYBP18, CTPS1, GDPD3, ENSG00000275011,
MTND4LP14, PTPRF, ASGR1, SYT16, QDPR, PIP4K2A, DESI2, RPL27P8, GUCA1C, MAFG, SACK1D, MLXIPL, SNORD28, GCAT, PPP1CB, PARAIL, TECR, PCDHGA10, TMED2, PPP1R9A, AC009509.2, ZNF177, CFAP58-DT, SYTL1, UPF1,
ZFP28-DT, ENSG00000273340, ILRUN, ENSG00000282111, UBAP1, ENSG00000226878, SLC3A2, SLC71A3P, ENTPD3-AS1, GAMT, ENSG00000260776, LOC105374655, FBXO30, AFP, ENSG00000270252, PCK1, STK11IP, GDPD5, ENSG00000251552, ITPK1, SDHAP4, MAPKAP1, ATP5PF, LINC01010, TMEM170A,
FAM27C, MND1, ENSG00000279086, AC010729.2, LINC02901, FSD1L, SLC35G2, NAALAD2, ATP5MG, H2AZ1, SAXO1, SERPINI1, USPL1, BRI3, CIRBP, AL161757.3, FKTN, ENSG00000260352, PLEKHA3, IGSF9, AC022167.1, GGCX, RNU6-892P, SULT1C2, SPDYA,
USH1C, MIRLET7I, CTSL, AGT, ZNF471, UTRN, LTV1, SYNE1-AS1, RICTOR, ENSG00000230710, TSEN34, TDRD10, NUP155, WDR86, CRLF1, BAZ2A, AP1G2-AS1, LAYN, ZP3, TAB1, MIR6797, SYNRG, H3C10, SDK2, XPOT,
MYORG, FGD5-AS1, NUDT16L2P, VAPB, COPS7A, USP54, HIF1AN, ADTRP, TPD52L1, P4HA2, TICAM2, SAP30-DT, RN7SL832P, CCDC47, SOX15, GLB1L2, TICAM1, AC118755.2, ARID1A, HYMAI, IAH1, ENSG00000275630, CACNA2D1, LAMTOR2, ATG3,
B3GAT3, ENSG00000267157, ENSG00000261215, UTP14A, PDE4C, TRERF1, FAR2, ZNF324, PLEKHA7, RPL27, PRKRA, GLIS2, ENSG00000224157, CCNQ, PTCD3, MIR3677, ENSG00000257643, KAT7, METTL21A, EHD1, NRG2, AC144833.1, NUBP1, AL162591.2, ENSG00000283023,
B3GALT4, MIR210, ENSG00000235079, DYRK3, SEZ6L2, SAMD4B, AC025465.4, AP002336.1, OR8J1, TSPAN8, RN7SL362P, STK24, TGFBRAP1, PLPPR5, FADS3, AC009522.1, ARNT2, NOP16, INO80C, SMARCA1, COX17, HSPB2, AC008147.1, SURF6, HS3ST3B1

Factor: NEUROD1 (neuronal differentiation 1)
